Organism: Rattus norvegicus
Source: Gene Ontology annotations
Aspect: biological process
Evidence codes: IBA biological aspect of ancestor; IDA direct assay; IEA electronic annotation; IMP mutant phenotype; ISO sequence orthology; ISS sequence or structural similarity

Genes annotated directly (10):
- Cav1 (caveolin 1): involved in, IMP PMID:16480946
- Cfap100 (cilia and flagella associated protein 100): involved in, IEA; ISO
- Ckap5 (cytoskeleton associated protein 5): involved in, IEA; IBA
- Cnp (2',3'-cyclic nucleotide 3' phosphodiesterase): involved in, IDA (part of oligodendrocyte differentiation) PMID:16103231
- Fgf13 (fibroblast growth factor 13): involved in, ISS; IEA; ISO
- Hdgfl3 (HDGF like 3): involved in, ISS; ISO
- Tppp: involved in, IEA; ISS; IBA; ISO
- Tppp3 (tubulin polymerization-promoting protein family member 3): involved in, IEA; IBA
- Trpv4 (transient receptor potential cation channel, subfamily V, member 4): involved in, IDA PMID:20657843
- Tubb1 (tubulin, beta 1 class VI): involved in, IEA; ISO

Genes annotated directly: acts upstream of or within, ISO (7):
Slc39a13 Diaph3 Gulp1 Wdr72 Gorasp2 Fbxo5 Ckap2

Genes annotated directly: involved in, ISO (6):
- Cpap (centrosome assembly and centriole elongation protein)
- Map4 (microtubule-associated protein 4)
- Map7d3 (MAP7 domain containing 3)
- Mapre1 (microtubule-associated protein, RP/EB family, member 1)
- Mapt (microtubule-associated protein tau)
- Tuba1a (tubulin, alpha 1A)

Shown not to apply (1):
- Pin1 (peptidylprolyl cis/trans isomerase, NIMA-interacting 1): involved in, ISO

Further genes annotated to more specific terms (23):
Ndel1 Akap9 Tubgcp4 Tpx2 Nin Csnk1d Tubgcp2 Tubg1 Tubg2 Ssna1 Mzt1 Nde1 Golga2 Slain1 Ccdc57 Ccdc66 Clasp2 Slain2 Clasp1 Cep192 Tubgcp3 Tubgcp5 Tubgcp6

GO term: microtubule polymerization
The addition of tubulin heterodimers to one or both ends of a microtubule.
Identifier: GO:0046785
Synonyms: microtubule assembly
Parent terms: is a microtubule polymerization or depolymerization; is a protein polymerization; is a supramolecular fiber organization
Child terms with annotated genes: microtubule nucleation (25)
